# GUUCUUA

Organism: Homo sapiens
Source: miEAA, miRBase Seed family mature

microRNAs (1):
- hsa-miR-2116-5p
